Organism: Homo sapiens
Source: Probes & Drugs

Targets (5):
- CHRM1 (cholinergic receptor muscarinic 1): antagonist; biochemical pActivity 8.7
- CHRM2 (cholinergic receptor muscarinic 2): antagonist; biochemical pActivity 7.5
- CHRM3 (cholinergic receptor muscarinic 3): antagonist; biochemical pActivity 8.9
- CHRM4 (cholinergic receptor muscarinic 4): antagonist; biochemical pActivity 8.5
- CHRM5 (cholinergic receptor muscarinic 5): antagonist; biochemical pActivity 8.7

Compound: silahexocyclium
